Organism: Homo sapiens
Source: Harmonizome dataset Roadmap Epigenomics Histone Modification Site Profiles
Set type: histone modification site profile
Association: gene-histone modification site profile associations by modification of histone near gene in cell or tissue
Measurement: histone DNA-binding by ChIP-seq

Genes (413):
ACP5, ACSBG1, ACTA1, ACTL6B, ADA, ADAM12, ADAM28, ADAM30, ADAM5, ADAM8, ADAMTS20, ADAMTS9-AS2, ADAMTSL5, ADCY4, ANK1, ANKRD18A, ANKRD26P3, ANKRD34B, ANKRD34C, ANKRD55, ANXA3, ARHGAP30, ARHGEF7, ASIC2, ATP2A3,
B3GNT4, B3GNT5, BARHL2, BCL2L10, BCL6B, BEST2, BHMT2, BOLL, BPIFB1, BRINP3, BTG4, C10orf71, C12orf56, C1orf116, C1QL3, C1QTNF12, C21orf91, C8orf34, CA8, CACHD1, CACNB4, CACNG2, CALHM4, CAMSAP3, CAPN8,
CASKIN1, CAVIN1, CCDC170, CCDC172, CCR2, CD1B, CD302, CD3E, CD3G, CD70, CD72, CELSR1, CFAP299, CFAP74, CHRM4, CHRND, CHST13, CIMIP2C, CLDN1, CLDN11, CLDN9, CLPSL2, CLTCL1, CMA1, CNGA3,
CNKSR3, CNR1, COL24A1, COL4A5, COL4A6, COL5A2, COX6B2, CRISP2, CRX, CSMD1, CST5, CYB5R2, CYBRD1, CYP11A1, DDAH1, DEFB128, DEFB136, DGKZ, DLK1, DMGDH, DMRTA2, DMRTC2, DOCK1, DOCK8-AS1, DTX1,
EDAR, EFCAB13, EIF4E1B, ELMOD1, ELSPBP1, EOMES, EPO, EPS8L1, ERBB3, ERN2, ESPNP, ETNPPL, EXPH5, FAM107A, FAM184B, FAM20A, FBLIM1, FBLN2, FBXO41, FCRL6, FER1L6, FGF23, FGF4, FHAD1, FHIP1A,
FLT3, FOXA2, FOXL2, FOXL2NB, GABRD, GAL, GAL3ST4, GALP, GCM2, GJA3, GLB1L2, GLRA1, GNG4, GPR50, GPRC5A, GPRIN3, GREB1L, GRIN2A, GRM1, GRM6, GRXCR1, GUCY1B2, H1-5, H2BC10, HAS1,
HBM, HCRTR1, HES4, HHLA1, HLA-H, HOXA9, HOXC9, HRG, HSPB8, HTR2C, HTR5A, HTR6, ICAM1, IFNA22P, IKBKE, IL12RB2, IL1RN, ILDR1, INPP4B, IRS4, ISL1, ISLR2, KCNE3, KCNG2, KCNH7,
KCNIP4, KCNJ3, KCNK10, KCNK9, KCNS2, KIAA1755, KIF19, KIF4B, KIF7, KLHL31, KLRG2, KRT16, KRT24, KRT83, KRT8P41, KRTAP1-5, KRTAP2-1, KRTAP4-8, KRTAP9-3, KRTDAP, L3MBTL1, LAYN, LCE6A, LCP1, LECT2,
LIN28A, LINC00272, LINC00473, LINC02875, LINC02915, LMO3, LOC100132111, LOC100132891, LOC145837, LOC200726, LOC283299, LOC283731, LOC642236, LOC646862, LRFN5, LRP2, LRRC25, LRRC31, LRRC8E, LSR, MCF2L-AS1, MCTP1, MIAT, MICAL2, MIR203A,
MIR203B, MIR218-2, MIR3150A, MIR3150B, MIR369, MIR378F, MIR3907, MIR410, MIR412, MIR4291, MIR4417, MIR4756, MIR567, MIR585, MIR663A, MIR708, MIR9-1HG, MIR9-2HG, MLPH, MMP2, MRGPRE, MRGPRF, MS4A6A, MSI1, MSL3B,
MT1L, MTUS1, MUC12, MUC5B, MUCL3, MXRA8, MYCN, MYO18B, MYO3A, NDN, NLRP8, NMRK2, NMUR1, NPM2, NPNT, NPPB, NPW, NRG1, NRG3, NXNL2, OCA2, ODAD2, ODAPH, OLFM2, OR2Y1,
OR4F6, OR51S1, OR5AU1, OR7A10, OR7C1, OSMR, OSR2, P2RY6, P2RY8, PABPC4L, PACSIN1, PADI3, PALMD, PAMR1, PATE1, PAX1, PAX4, PCDH17, PCP4L1, PDE6C, PDLIM1, PDLIM3, PGGHG, PIANP, PIEZO2,
PKDREJ, PNMT, PNOC, PODN, PPP1R1A, PRDM1, PRKCG, PRKCZ, PROKR1, PROP1, PROX1, PRSS1, PRSS35, PRSS55, PTCHD3, PTGDR, PTGS2, PTH2R, PTPN3, RAB38, RAMP3, RASSF5, RBMS1, RGS22, RIMS2,
RIMS4, RMST, RNF175, RNF207, RNF222, ROCK1P1, RP1L1, RPP25, RTN4RL2, SCNN1B, SEC14L3, SEC14L4, SEMA5B, SERPINA1, SH3RF2, SHANK1, SHC3, SHISA2, SHROOM2, SKAP2, SKOR1, SLC12A7, SLC16A10, SLC22A7, SLC26A9,
SLC2A14, SLC30A3, SLC36A2, SLC38A4, SLC43A3, SLC4A3, SLC4A4, SLC6A12, SLC6A15, SLC7A2, SLIT1, SMAGP, SMPDL3B, SMTN, SNCB, SNTB1, SNX16, SNX22, SOX3, SPATS1, SPRR3, SSTR2, ST6GALNAC5, SVEP1, SYBU,
SYNGR3, SYTL4, TACC1, TAL2, TBXT, TCHH, TCL6, TDRD5, TFAP2D, TGFB1, THBS1, THBS4, TMEFF2, TMEM132C, TMEM151A, TMEM26, TMEM51, TMEM92, TNK1, TRHDE, TRIM58, TRPA1, TRPC4, TRPC6, TRPM1,
TRPM2, TUBA8, UCMA, VAMP5, VENTX, WFDC6, WIPF3, WNT2, WNT3, WNT7A, WWTR1-AS1, ZNF599, ZNF729

Gene list: H3K27me3_Brain Inferior Temporal Lobe
